# PMC3294420 F3

Organism: Homo sapiens
Source: Enrichr library PFOCR Pathways 2023
Set type: genes read from a pathway figure of a published paper
Resource: https://pfocr.wikipathways.org/

Genes (16):
- IL6 (interleukin 6)
- ELF2 (E74 like ETS transcription factor 2)
- FOXO1 (forkhead box O1)
- CD36 (CD36 molecule (CD36 blood group))
- PNPLA3 (patatin like domain 3, 1-acylglycerol-3-phosphate O-acyltransferase)
- CD2 (CD2 molecule)
- STAT3 (signal transducer and activator of transcription 3)
- IRS1 (insulin receptor substrate 1)
- CS (citrate synthase)
- TLR4 (toll like receptor 4)
- DGAT2 (diacylglycerol O-acyltransferase 2)
- XBP1 (X-box binding protein 1)
- IRS2 (insulin receptor substrate 2)
- EBP (EBP cholestenol delta-isomerase)
- LPA (lipoprotein(a))
- AKT2 (AKT serine/threonine kinase 2)

Study: PMC3294420
